# ZNF792 (zinc finger protein 792)

Organism: Homo sapiens
Source: ChEA3 tissue library, pancreas
Content: genes co-expressed with the factor in samples of this tissue

Co-expressed genes (300):
TESK2, NDUFAF4P3, LGALSL, SNN, UBE2Q2, JARID2, HERPUD2, SNAP23, ZBTB34, EXOC6B, ATE1, STON2, FAM30B, LY6G6E, SUSD1, SAXO6, BMP2K, NCOA4, CLEC4D, PDE5A, L3MBTL3, MCEMP1, GABPA, SH3BGRL2, ABI1,
LGALS12, PCYT1B, EHD3, ELF1, DSE, CMTM5, BNIP2, IGLV7-46, DADB-110M10.7, XXBAC-BPG32J3.19, ITGB3, MRPS31P4, TRBV28, GMPR, TCP11X3P, JAK2, ANO6, ARHGAP18, XXBAC-BPG32J3.20, KLF12, TRIM58, OR2W3, RP11-142C4.5, CDC14B, ANKRD55,
MMD, STON1-GTF2A1L, PRKAR2B, HSPB3, MTURN, PGRMC1, RUFY1, PRKCQ, XK, DNM3, ZBTB14, SIAH2, PIP4K2A, GP9, ALOX12, GGTA1P, AC096949.1, H2BC10, MPIG6B, MAP3K1, H2BC7, PTCRA, SPIC, RP3-370M22.8, WIPF1,
MBTD1, ITGA2B, ANGPT1, PROS1, GPC5, MINDY3, IQGAP2, TREML1, OBI1, PRKCB, CDK17, TAL1, CASP3, PLEKHO1, SLFN14, BIN2, RAB8A, ACER2, COP1, H2BC9, UXS1, M1AP, PKHD1L1, NFE2, RAP2A,
DDX11L9, ARHGAP6, MFAP3L, PADI4, KHDRBS2, GP5, DOK6, CCR1, ACRBP, CRHBP, H2AC8, TRBV7-4, SEC14L5, APLF, DEFA1, ASS1P1, MED12L, CD226, RPS6KC1, GPR88, ANKRD18DP, P2RY12, AKAP19, STAU2, RAB8B,
H2BC4, CYRIA, TNIK, H2AC7, PIK3R1, CDKAL1, H4C6, AC006116.27, MYL4, PSTPIP2, EFHC2, MSANTD3-TMEFF1, H3C10, PLA2G12A, AC004076.9, H2AC6, LANCL3, CASP5, BTK, BBOF1, H3C1, KPNA3, SPDYC, CCR2, WDR44,
SCYL2, DRC2, TRGC2, HBQ1, CSNK1G3, TUBB1, RAB37, OSBPL8, TLK1, RNASE2, CD40LG, ADAMTS6, CLEC1B, H4C11, TRPC6, GNG8, BCL2L2-PABPN1, NEXN, FASTKD5, TLR1, GLCE, CD46P1, RO60, TNFSF8, H3C11,
CDYL, RIT1, CD36, RC3H2, RHBDD1, APAF1, GP1BA, AL358113.1, TUBA8, TSPAN33, PPBPP2, ANO2, TREML4, COL24A1, RP11-1365D11.1, NUDT4B, NUDT4P2, TMEM140, FYN, BEND2, TLR5, ABCC4, ADD3, MPP1, TMIGD3,
CCL4, CELF2, DEFA4, H3C4, H2BC17, MKRN1, EGF, FBXO7, CNST, ABCD2, MAN1A2, SLAIN1, RHAG, AP1S2, NT5C3A, CDC42SE2, NRGN, KIF2A, STAP1, FAM107A, KLF1, PTPRJ, FLI1, TRIM24, RHOBTB1,
ZNF197, GRAP2, TREML3P, MYCT1, CCR12P, ANKRD28, ZNF607, DOK2, FYB1, PLAAT1, KCTD20, RGS6, CST7, CTD-3092A11.3, TRDN, CFAP161, BTBD10, AVPR1A, PPP3R1, TASL, FAM13B, AKR1C8, CLEC2L, CD96, LTBP1,
MTPN, LY6G6F, RP11-206L10.8, LIMS1, CMTM2, SETD3, CD300LB, IL18RAP, MEF2C, SLAIN2, PLEK, RNF11, CXCR2P1, PTGS1, ZEB2, RGS10, BLOC1S5, PF4, VEPH1, F13A1, HACD4, MTMR10, TRAFD1, H2AC14, MBNL1,
GJA6P, SCLT1, WASF3, H4C13, MPL, MAX, RAP1B, TNNC2, PPM1A, AKR1C5P, TRBV7-5, GP1BB, MYL12A, BRAFP1, SAMD14, PTP4A2P2, PLXDC2, S100A12, FAXDC2, FIP1L1, SPX, SPTA1, CLK3P2, BICD2, TTC33
